Organism: Homo sapiens
Source: Enrichr library Rummagene signatures
Set type: gene sets mined from supplementary tables of open-access papers
Resource: https://rummagene.com/

Labelled down (14):
ACADS CD55 CXCL12 EFNA1 EGR3 HMGB1 KAZALD1 LMO3 LRP4 NSDHL PDE3B PLAU PSMB3 THY1

Gene set: PMC9538974-JCB 202111137 TableS3.xlsx-AD16 EX527 Down Genes GO BP-Unnamed 72
Study: PMC9538974
